Overriding toe
Homo sapiens, Enrichr library DisGeNET

Set type: genes associated with a disease
Resource: https://www.disgenet.org

Genes (16):
- HNRNPK (heterogeneous nuclear ribonucleoprotein K)
- SMAD4 (SMAD family member 4)
- SF3B4 (splicing factor 3b subunit 4)
- RAB3GAP2 (RAB3 GTPase activating non-catalytic protein subunit 2)
- EBP (EBP cholestenol delta-isomerase)
- CCDC22 (CCC complex scaffolding subunit CCDC22)
- DHCR7 (7-dehydrocholesterol reductase)
- EZH2 (enhancer of zeste 2 polycomb repressive complex 2 subunit)
- PIEZO2 (piezo type mechanosensitive ion channel component 2)
- NEK9 (NIMA related kinase 9)
- OTUD6B (OTU deubiquitinase 6B)
- RSPRY1 (ring finger and SPRY domain containing 1)
- ELANE (elastase, neutrophil expressed)
- EXT2 (exostosin glycosyltransferase 2)
- ARX (aristaless related homeobox)
- ASXL1 (ASXL transcriptional regulator 1)
